# endometrial stromal sarcoma

Organism: Xenopus tropicalis
Source: Alliance of Genome Resources disease annotations
Evidence codes: IEA electronic annotation

An endometrial stromal tumor that has material basis in connective tissue.

Associated genes (1):
- kit (KIT proto-oncogene receptor tyrosine kinase): marker via orthology, IEA based on KIT (Hsa)

Identifier: DOID:4226
Synonyms: endometrial stromal sarcoma, high grade; endometrial stromal sarcomas; ESS; undifferentiated endometrial sarcoma
Parent terms: is a endometrial stromal tumor; is a Complex and Mixed Neoplasms
